ACTIVATED PI3K-DELTA SYNDROME
Homo sapiens, DisGeNET, all sources

UMLS: C3714976
Class: Disease or Syndrome

Score 0.3 or more (3):
- PIK3CD (phosphatidylinositol-4,5-bisphosphate 3-kinase catalytic subunit delta)
- PIK3R1 (phosphoinositide-3-kinase regulatory subunit 1)
- PTEN (phosphatase and tensin homolog)

Score below 0.1, mostly text-mined (7):
- PIK3CA (phosphatidylinositol-4,5-bisphosphate 3-kinase catalytic subunit alpha)
- PIK3CB (phosphatidylinositol-4,5-bisphosphate 3-kinase catalytic subunit beta)
- PIK3CG (phosphatidylinositol-4,5-bisphosphate 3-kinase catalytic subunit gamma)
- ACTB (actin beta)
- AKT1 (AKT serine/threonine kinase 1)
- EOMES (eomesodermin)
- B3GAT1 (beta-1,3-glucuronyltransferase 1)
